# DG(24:1n9/0:0/20:3n6)

Organism: Homo sapiens
Source: Harmonizome dataset HMDB Metabolites of Enzymes
Set type: metabolite
Association: protein-metabolite associations by manual literature curation
Measurement: association by literature curation

Genes (108):
- SGMS2 (sphingomyelin synthase 2)
- AGK (acylglycerol kinase)
- RAPGEF2 (Rap guanine nucleotide exchange factor 2)
- PRKCD (protein kinase C delta)
- GMIP (GEM interacting protein)
- CEL (carboxyl ester lipase)
- PRKD3 (protein kinase D3)
- LIPC (lipase C, hepatic type)
- PRKCI (protein kinase C iota)
- MOGAT1 (monoacylglycerol O-acyltransferase 1)
- PRKCZ (protein kinase C zeta)
- DGKB (diacylglycerol kinase beta)
- ROCK1 (Rho associated coiled-coil containing protein kinase 1)
- SLC27A1 (solute carrier family 27 member 1)
- CDS1 (CDP-diacylglycerol synthase 1)
- PLCB1 (phospholipase C beta 1)
- SGMS1 (sphingomyelin synthase 1)
- ARHGAP29 (Rho GTPase activating protein 29)
- CDC42BPA (CDC42 binding protein kinase alpha)
- PRKD2 (protein kinase D2)
- PRKCH (protein kinase C eta)
- PLCB3 (phospholipase C beta 3)
- PNPLA2 (patatin like domain 2, triacylglycerol lipase)
- PLCG1 (phospholipase C gamma 1)
- PRKCE (protein kinase C epsilon)
- DGAT2 (diacylglycerol O-acyltransferase 2)
- DGKK (diacylglycerol kinase kappa)
- DGKI (diacylglycerol kinase iota)
- PRKCG (protein kinase C gamma)
- ARAF (A-Raf proto-oncogene, serine/threonine kinase)
- MOGAT3 (monoacylglycerol O-acyltransferase 3)
- CDS2 (CDP-diacylglycerol synthase 2)
- PLCB2 (phospholipase C beta 2)
- AKAP13 (A-kinase anchoring protein 13)
- DGKA (diacylglycerol kinase alpha)
- TRPC3 (transient receptor potential cation channel subfamily C member 3)
- KSR2 (kinase suppressor of ras 2)
- LIPF (lipase F, gastric type)
- RASGRP4 (RAS guanyl releasing protein 4)
- TRPC7 (transient receptor potential cation channel subfamily C member 7)
- PLCD1 (phospholipase C delta 1)
- DGKG (diacylglycerol kinase gamma)
- PRKCB (protein kinase C beta)
- RASSF1 (Ras association domain family member 1)
- PLCH1 (phospholipase C eta 1)
- AWAT1 (acyl-CoA wax alcohol acyltransferase 1)
- PLCD3 (phospholipase C delta 3)
- CHPT1 (choline phosphotransferase 1)
- PLCG2 (phospholipase C gamma 2)
- PLEKHM3 (pleckstrin homology domain containing M3)
- PLCZ1 (phospholipase C zeta 1)
- CDC42BPB (CDC42 binding protein kinase beta)
- DGKH (diacylglycerol kinase eta)
- PLPP2 (phospholipid phosphatase 2)
- CDC42BPG (CDC42 binding protein kinase gamma)
- ROCK2 (Rho associated coiled-coil containing protein kinase 2)
- DGAT1 (diacylglycerol O-acyltransferase 1)
- DGKD (diacylglycerol kinase delta)
- DEF8 (differentially expressed in FDCP 8 homolog)
- UNC13C (unc-13 homolog C)
- MOGAT2 (monoacylglycerol O-acyltransferase 2)
- PLCB4 (phospholipase C beta 4)
- PNLIP (pancreatic lipase)
- ARHGEF2 (Rho/Rac guanine nucleotide exchange factor 2)
- LIPE (lipase E, hormone sensitive type)
- PLCE1 (phospholipase C epsilon 1)
- PNLIPRP2 (pancreatic lipase related protein 2 (gene/pseudogene))
- PNPLA4 (patatin like domain 4, phospholipase and triacylglycerol lipase)
- VAV3 (vav guanine nucleotide exchange factor 3)
- PNLIPRP3 (pancreatic lipase related protein 3)
- PRKD1 (protein kinase D1)
- DAGLB (diacylglycerol lipase beta)
- UNC13B (unc-13 homolog B)
- PNLIPRP1 (pancreatic lipase related protein 1)
- MYO9B (myosin IXB)
- RASGRP2 (RAS guanyl releasing protein 2)
- CIT (citron rho-interacting serine/threonine kinase)
- GAL3ST1 (galactose-3-O-sulfotransferase 1)
- PRKCA (protein kinase C alpha)
- STAC3 (SH3 and cysteine rich domain 3)
- PGS1 (phosphatidylglycerophosphate synthase 1)
- RAF1 (Raf-1 proto-oncogene, serine/threonine kinase)
- VAV2 (vav guanine nucleotide exchange factor 2)
- KSR1 (kinase suppressor of ras 1)
- ARHGEF28 (Rho guanine nucleotide exchange factor 28)
- UNC13A (unc-13 homolog A)
- PLCD4 (phospholipase C delta 4)
- TNS2 (tensin 2)
- RASGRP1 (RAS guanyl releasing protein 1)
- PLEKHM1 (pleckstrin homology and RUN domain containing M1)
- TRPC6 (transient receptor potential cation channel subfamily C member 6)
- PCYT1A (phosphate cytidylyltransferase 1A, choline)
- PITPNM1 (phosphatidylinositol transfer protein membrane associated 1)
- DGKQ (diacylglycerol kinase theta)
- PNPLA3 (patatin like domain 3, 1-acylglycerol-3-phosphate O-acyltransferase)
- CDIPT (CDP-diacylglycerol--inositol 3-phosphatidyltransferase)
- DGAT2L6 (diacylglycerol O-acyltransferase 2 like 6)
- BRAF (B-Raf proto-oncogene, serine/threonine kinase)
- LPL (lipoprotein lipase)
- ARHGAP45 (Rho GTPase activating protein 45)
- PLPP3 (phospholipid phosphatase 3)
- LIPG (lipase G, endothelial type)
- DAGLA (diacylglycerol lipase alpha)
- PLPP1 (phospholipid phosphatase 1)
- PRKCQ (protein kinase C theta)
- PLCH2 (phospholipase C eta 2)
- DGKE (diacylglycerol kinase epsilon)
- AWAT2 (acyl-CoA wax alcohol acyltransferase 2)

Link: http://www.hmdb.ca/metabolites/HMDB56271
